Relations of Homo sapiens RNPEPL1 in MSigDB transcription factor motif sets, through Pathway Commons

RNPEPL1 has its expression controlled by TCF3.